InterPro Predicted Protein Domain Annotations
Organism: Homo sapiens
Source: Harmonizome
Protein domains predicted for gene products based on sequence similarity to known domain signatures

SMN complex, gem-associated protein 7: GEMIN7
7,8-dihydro-8-oxoguanine triphosphatase: NUDT1
Suppressor of cytokine signalling 4: SOCS4
Nitrogen permease regulator 2: NPRL2
Uridine-cytidine kinase 1: UCK1
Nucleoside phosphorylase, conserved site: UPP1, UPP2
Coatomer, alpha subunit, C-terminal: COPA
Dephospho-CoA kinase: COASY, DCAKD
Thymidine kinase, conserved site: TK1
Mrp, conserved site: NUBP1, NUBP2, NUBPL
Colipase, conserved site: CLPS
DRF autoregulatory: DIAPH1, DIAPH2, DIAPH3
Alpha-D-phosphohexomutase, conserved site: PGM1, PGM2, PGM3, PGM5
Corticotropin-releasing factor conserved site: CRH, UCN
Calreticulin/calnexin, conserved site: CALR, CALR3, CANX, CLGN
Tumour necrosis factor receptor 11A: TNFRSF11A
Equilibrative nucleoside transporter 1: SLC29A1
Melanoma-associated antigen D1: MAGED1
UDP-glucose/GDP-mannose dehydrogenase: UGDH
Caveolin, conserved site: CAV1, CAV2, CAV3
Equilibrative nucleoside transporter 2: SLC29A2
Potassium channel, voltage dependent, Kv1.1: KCNA1
Proline-rich protein 14: PRR14, PRR14L
Polyribonucleotide 5-hydroxyl-kinase Clp1: CLP1
Phosphoinositide-interacting protein: PIRT, TMEM100
Melanoma-associated antigen 11: MAGEA11
Neurotensin type 2 receptor: NTSR2
Procollagen C-endopeptidase enhancer 1: PCOLCE
Ezrin/radixin/moesin: EZR, MSN, NF2, RDX
Exon junction complex, Pym: PYM1
